Organism: Danio rerio
Source: ZFIN single-gene phenotypes, by affected structure or process
Aspect: zebrafish anatomy

Genes whose perturbation gives this phenotype (1):
- kiss2 (kisspeptin 2): (mislocalised) kiss2<tlv10/tlv10> ZDB-PUB-200530-14

Further genes annotated to more specific terms (2):
dyrk1aa, fgfr1a

Phenotype: dorsal hypothalamic zone
Brain structure which is the dorsal most region of the hypothalamus and expands laterally and emerges caudal to the ventral zone and is separated from the median tuberal portion by a deep ventral sulcus. From Neuroanatomy of the Zebrafish Brain.
Identifier: ZFA:0000347
Parent terms: is a anatomical entity; is a multi-tissue structure; part of hypothalamus
Child terms with annotated genes: inferior lobe (2)
